GO term: myosin heavy chain binding
Species: Caenorhabditis elegans
Database: Gene Ontology annotations
Description: Binding to a heavy chain of a myosin complex.
Identifier: GO:0032036
Parent terms: is a myosin binding
Child terms with annotated genes: myosin head/neck binding (1); myosin tail binding (1); myosin II heavy chain binding (2)
Aspect: molecular function
Evidence codes: IBA biological aspect of ancestor

Genes annotated directly (3):
- mlc-2 (Myosin regulatory light chain 2): enables, IBA
- mlc-1 (Myosin regulatory light chain 1): enables, IBA
- mlc-4 (Myosin regulatory light chain): enables, IBA

Further genes annotated to more specific terms (2):
lim-8 par-1
